microRNA set: GACGUGG
Species: Gallus gallus
Database: miEAA, miRBase Seed family mature

microRNAs (1):
gga-miR-1779
